protein serine/threonine kinase inhibitor activity
Schizosaccharomyces pombe, Gene Ontology annotations

Binds to and stops, prevents or reduces the activity of a protein serine/threonine kinase.

Identifier: GO:0030291
Parent terms: is a protein kinase inhibitor activity
Child terms with annotated genes: cyclin-dependent protein serine/threonine kinase inhibitor activity (1); cAMP-dependent protein kinase inhibitor activity (1)
Aspect: molecular function
Evidence codes: EXP inferred from experiment; IDA direct assay; ISO sequence orthology

Genes annotated directly (5):
- ckb2 (CK2 family regulatory subunit protein): enables, ISO
- ecl1 (extender of chronological lifespan protein Ecl1): enables, EXP (has input tor2; part of negative regulation of TORC1 signaling) PMID:39910760
- ecl2 (protein Ecl2): enables, ISO (has input tor2; part of negative regulation of TORC1 signaling)
- ecl3 (protein Ecl3): enables, ISO (has input tor2; part of negative regulation of TORC1 signaling)
- mei3 (meiosis inducing protein Mei3;protein Mei3): enables, IDA (has input pat1; part of cell cycle switching, mitotic to meiotic cell cycle) PMID:3357510; IDA (has input pat1; part of cell cycle switching, mitotic to meiotic cell cycle) PMID:8945514

Further genes annotated to more specific terms (2):
cgs1 rum1
